Gene set: Calcium
Species: Homo sapiens
Database: Harmonizome dataset DrugBank Drug Targets
Link: http://www.drugbank.ca/drugs/DB01373
Set type: drug
Association: protein-drug associations by manual literature curation
Measurement: association by literature curation

Genes (9):
- SPTBN1 (spectrin beta, non-erythrocytic 1)
- S100B (S100 calcium binding protein B)
- CAST (calpastatin)
- CALM1 (calmodulin 1)
- TNNC1 (troponin C1, slow skeletal and cardiac type)
- TNNC2 (troponin C2, fast skeletal type)
- COMP (cartilage oligomeric matrix protein)
- ATP2C1 (ATPase secretory pathway Ca2+ transporting 1)
- CACNA1C (calcium voltage-gated channel subunit alpha1 C)
